TCF3
Homo sapiens, miEAA, TransmiR Transcription factors precursor

microRNAs (993):
hsa-let-7a-2, hsa-let-7f-2, hsa-let-7g, hsa-let-7i, hsa-mir-100, hsa-mir-101-1, hsa-mir-101-2, hsa-mir-10392, hsa-mir-10393, hsa-mir-10394, hsa-mir-10396a, hsa-mir-10397, hsa-mir-10398, hsa-mir-103a-1, hsa-mir-103a-2, hsa-mir-10400, hsa-mir-10523, hsa-mir-10525, hsa-mir-10526, hsa-mir-106b, hsa-mir-107, hsa-mir-1178, hsa-mir-1180, hsa-mir-1181, hsa-mir-1182,
hsa-mir-1183, hsa-mir-1184-1, hsa-mir-1184-2, hsa-mir-1184-3, hsa-mir-1185-1, hsa-mir-1199, hsa-mir-1200, hsa-mir-1204, hsa-mir-1205, hsa-mir-1206, hsa-mir-1207, hsa-mir-12114, hsa-mir-12115, hsa-mir-12117, hsa-mir-12119, hsa-mir-12122, hsa-mir-12124, hsa-mir-12127, hsa-mir-12129, hsa-mir-12130, hsa-mir-12132, hsa-mir-12133, hsa-mir-12135, hsa-mir-12136, hsa-mir-1224,
hsa-mir-1225, hsa-mir-1226, hsa-mir-1227, hsa-mir-1229, hsa-mir-1231, hsa-mir-1233-2, hsa-mir-1234, hsa-mir-1236, hsa-mir-1238, hsa-mir-124-1, hsa-mir-124-3, hsa-mir-1244-1, hsa-mir-1247, hsa-mir-1248, hsa-mir-1249, hsa-mir-1250, hsa-mir-1252, hsa-mir-1255a, hsa-mir-1255b-1, hsa-mir-1255b-2, hsa-mir-1256, hsa-mir-1258, hsa-mir-125b-1, hsa-mir-126, hsa-mir-1260a,
hsa-mir-1266, hsa-mir-1271, hsa-mir-1273h, hsa-mir-1276, hsa-mir-1277, hsa-mir-1278, hsa-mir-128-1, hsa-mir-128-2, hsa-mir-1281, hsa-mir-1284, hsa-mir-1285-1, hsa-mir-1287, hsa-mir-1288, hsa-mir-1289-1, hsa-mir-1289-2, hsa-mir-1290, hsa-mir-1291, hsa-mir-1292, hsa-mir-1293, hsa-mir-1294, hsa-mir-1296, hsa-mir-1301, hsa-mir-1302-10, hsa-mir-1302-11, hsa-mir-1302-2,
hsa-mir-1302-3, hsa-mir-1302-5, hsa-mir-1302-7, hsa-mir-1303, hsa-mir-1304, hsa-mir-1306, hsa-mir-1307, hsa-mir-130a, hsa-mir-132, hsa-mir-1322, hsa-mir-133a-2, hsa-mir-1343, hsa-mir-135a-1, hsa-mir-138-2, hsa-mir-139, hsa-mir-140, hsa-mir-141, hsa-mir-142, hsa-mir-143, hsa-mir-145, hsa-mir-146a, hsa-mir-146b, hsa-mir-1470, hsa-mir-148a, hsa-mir-148b,
hsa-mir-149, hsa-mir-150, hsa-mir-151a, hsa-mir-152, hsa-mir-153-1, hsa-mir-1537, hsa-mir-1538, hsa-mir-1539, hsa-mir-154, hsa-mir-155, hsa-mir-15a, hsa-mir-15b, hsa-mir-16-1, hsa-mir-16-2, hsa-mir-17, hsa-mir-181a-2, hsa-mir-181b-2, hsa-mir-181c, hsa-mir-181d, hsa-mir-182, hsa-mir-1825, hsa-mir-183, hsa-mir-1843, hsa-mir-185, hsa-mir-186,
hsa-mir-18a, hsa-mir-1908, hsa-mir-1909, hsa-mir-191, hsa-mir-1910, hsa-mir-1913, hsa-mir-1914, hsa-mir-1915, hsa-mir-192, hsa-mir-193a, hsa-mir-193b, hsa-mir-194-2, hsa-mir-195, hsa-mir-1976, hsa-mir-198, hsa-mir-199b, hsa-mir-19a, hsa-mir-19b-1, hsa-mir-200a, hsa-mir-200b, hsa-mir-200c, hsa-mir-20a, hsa-mir-21, hsa-mir-210, hsa-mir-2110,
hsa-mir-2114, hsa-mir-2116, hsa-mir-212, hsa-mir-218-1, hsa-mir-219a-1, hsa-mir-22, hsa-mir-223, hsa-mir-2277, hsa-mir-2278, hsa-mir-2355, hsa-mir-2392, hsa-mir-23a, hsa-mir-23b, hsa-mir-24-1, hsa-mir-24-2, hsa-mir-2467, hsa-mir-25, hsa-mir-26a-2, hsa-mir-26b, hsa-mir-27a, hsa-mir-27b, hsa-mir-28, hsa-mir-2861, hsa-mir-2909, hsa-mir-29b-2,
hsa-mir-29c, hsa-mir-300, hsa-mir-301a, hsa-mir-3064, hsa-mir-3085, hsa-mir-30c-1, hsa-mir-30e, hsa-mir-31, hsa-mir-3115, hsa-mir-3116-1, hsa-mir-3120, hsa-mir-3121, hsa-mir-3122, hsa-mir-3124, hsa-mir-3125, hsa-mir-3127, hsa-mir-3128, hsa-mir-3130-2, hsa-mir-3132, hsa-mir-3133, hsa-mir-3134, hsa-mir-3135a, hsa-mir-3136, hsa-mir-3137, hsa-mir-3138,
hsa-mir-3139, hsa-mir-3140, hsa-mir-3142, hsa-mir-3143, hsa-mir-3145, hsa-mir-3146, hsa-mir-3150a, hsa-mir-3150b, hsa-mir-3151, hsa-mir-3153, hsa-mir-3154, hsa-mir-3155a, hsa-mir-3157, hsa-mir-3158-1, hsa-mir-3159, hsa-mir-3160-1, hsa-mir-3161, hsa-mir-3162, hsa-mir-3163, hsa-mir-3165, hsa-mir-3166, hsa-mir-3170, hsa-mir-3173, hsa-mir-3174, hsa-mir-3175,
hsa-mir-3176, hsa-mir-3177, hsa-mir-3178, hsa-mir-3180-1, hsa-mir-3180-2, hsa-mir-3180-3, hsa-mir-3180-4, hsa-mir-3180-5, hsa-mir-3181, hsa-mir-3183, hsa-mir-3186, hsa-mir-3188, hsa-mir-3190, hsa-mir-3191, hsa-mir-3192, hsa-mir-3193, hsa-mir-3194, hsa-mir-3195, hsa-mir-3197, hsa-mir-3198-1, hsa-mir-3198-2, hsa-mir-3199-2, hsa-mir-32, hsa-mir-3202-1, hsa-mir-3202-2,
hsa-mir-320a, hsa-mir-320b-1, hsa-mir-320b-2, hsa-mir-320e, hsa-mir-335, hsa-mir-338, hsa-mir-339, hsa-mir-33a, hsa-mir-33b, hsa-mir-340, hsa-mir-342, hsa-mir-345, hsa-mir-346, hsa-mir-34a, hsa-mir-3605, hsa-mir-3609, hsa-mir-361, hsa-mir-3610, hsa-mir-3611, hsa-mir-3612, hsa-mir-3613, hsa-mir-3614, hsa-mir-3615, hsa-mir-3618, hsa-mir-3620,
hsa-mir-3621, hsa-mir-3622b, hsa-mir-3648-2, hsa-mir-3649, hsa-mir-3651, hsa-mir-3652, hsa-mir-3654, hsa-mir-3655, hsa-mir-3657, hsa-mir-3658, hsa-mir-365a, hsa-mir-3661, hsa-mir-3662, hsa-mir-3664, hsa-mir-3665, hsa-mir-3667, hsa-mir-3671, hsa-mir-3674, hsa-mir-3675, hsa-mir-3677, hsa-mir-3678, hsa-mir-3680-1, hsa-mir-3680-2, hsa-mir-3684, hsa-mir-3688-2,
hsa-mir-369, hsa-mir-3690-1, hsa-mir-3690-2, hsa-mir-3691, hsa-mir-3692, hsa-mir-3714, hsa-mir-371a, hsa-mir-372, hsa-mir-373, hsa-mir-376a-1, hsa-mir-376a-2, hsa-mir-376b, hsa-mir-376c, hsa-mir-377, hsa-mir-378a, hsa-mir-378d-1, hsa-mir-378d-2, hsa-mir-378e, hsa-mir-378i, hsa-mir-3908, hsa-mir-3909, hsa-mir-3910-2, hsa-mir-3912, hsa-mir-3913-1, hsa-mir-3914-2,
hsa-mir-3916, hsa-mir-3917, hsa-mir-3918, hsa-mir-3922, hsa-mir-3925, hsa-mir-3926-1, hsa-mir-3928, hsa-mir-3934, hsa-mir-3936, hsa-mir-3939, hsa-mir-3942, hsa-mir-3943, hsa-mir-3944, hsa-mir-3945, hsa-mir-3960, hsa-mir-3972, hsa-mir-3973, hsa-mir-3978, hsa-mir-409, hsa-mir-410, hsa-mir-412, hsa-mir-425, hsa-mir-4254, hsa-mir-4257, hsa-mir-4258,
hsa-mir-4260, hsa-mir-4263, hsa-mir-4265, hsa-mir-4274, hsa-mir-4276, hsa-mir-4277, hsa-mir-4281, hsa-mir-4285, hsa-mir-4287, hsa-mir-4292, hsa-mir-4295, hsa-mir-4296, hsa-mir-4299, hsa-mir-4306, hsa-mir-4307, hsa-mir-4308, hsa-mir-4310, hsa-mir-4312, hsa-mir-4315-1, hsa-mir-4315-2, hsa-mir-4316, hsa-mir-4317, hsa-mir-4320, hsa-mir-4326, hsa-mir-4329,
hsa-mir-4418, hsa-mir-4420, hsa-mir-4421, hsa-mir-4422, hsa-mir-4425, hsa-mir-4432, hsa-mir-4434, hsa-mir-4435-1, hsa-mir-4435-2, hsa-mir-4437, hsa-mir-4438, hsa-mir-4440, hsa-mir-4441, hsa-mir-4442, hsa-mir-4444-1, hsa-mir-4445, hsa-mir-4448, hsa-mir-4449, hsa-mir-4451, hsa-mir-4453, hsa-mir-4457, hsa-mir-4458, hsa-mir-4462, hsa-mir-4467, hsa-mir-4469,
hsa-mir-4470, hsa-mir-4477a, hsa-mir-4479, hsa-mir-4480, hsa-mir-4482, hsa-mir-4485, hsa-mir-4486, hsa-mir-4487, hsa-mir-4489, hsa-mir-4492, hsa-mir-4496, hsa-mir-4498, hsa-mir-4499, hsa-mir-4500, hsa-mir-4504, hsa-mir-4505, hsa-mir-4506, hsa-mir-4507, hsa-mir-4508, hsa-mir-4511, hsa-mir-4512, hsa-mir-4513, hsa-mir-4514, hsa-mir-4515, hsa-mir-4516,
hsa-mir-4517, hsa-mir-4518, hsa-mir-4519, hsa-mir-451a, hsa-mir-4520-2, hsa-mir-4522, hsa-mir-4523, hsa-mir-4525, hsa-mir-4526, hsa-mir-4530, hsa-mir-4531, hsa-mir-4536-1, hsa-mir-4536-2, hsa-mir-4537, hsa-mir-4538, hsa-mir-4539, hsa-mir-454, hsa-mir-455, hsa-mir-4632, hsa-mir-4633, hsa-mir-4635, hsa-mir-4636, hsa-mir-4638, hsa-mir-4639, hsa-mir-4640,
hsa-mir-4641, hsa-mir-4642, hsa-mir-4644, hsa-mir-4645, hsa-mir-4646, hsa-mir-4647, hsa-mir-4648, hsa-mir-4649, hsa-mir-4651, hsa-mir-4653, hsa-mir-4654, hsa-mir-4655, hsa-mir-4656, hsa-mir-4657, hsa-mir-4658, hsa-mir-4659a, hsa-mir-4660, hsa-mir-4665, hsa-mir-4668, hsa-mir-4669, hsa-mir-4672, hsa-mir-4673, hsa-mir-4674, hsa-mir-4676, hsa-mir-4677,
hsa-mir-4680, hsa-mir-4681, hsa-mir-4683, hsa-mir-4685, hsa-mir-4687, hsa-mir-4688, hsa-mir-4700, hsa-mir-4701, hsa-mir-4706, hsa-mir-4707, hsa-mir-4708, hsa-mir-4709, hsa-mir-4710, hsa-mir-4712, hsa-mir-4714, hsa-mir-4715, hsa-mir-4716, hsa-mir-4721, hsa-mir-4722, hsa-mir-4723, hsa-mir-4724, hsa-mir-4726, hsa-mir-4727, hsa-mir-4728, hsa-mir-4729,
hsa-mir-4730, hsa-mir-4733, hsa-mir-4734, hsa-mir-4736, hsa-mir-4738, hsa-mir-4741, hsa-mir-4742, hsa-mir-4744, hsa-mir-4745, hsa-mir-4746, hsa-mir-4747, hsa-mir-4748, hsa-mir-4749, hsa-mir-4750, hsa-mir-4751, hsa-mir-4753, hsa-mir-4755, hsa-mir-4758, hsa-mir-4761, hsa-mir-4762, hsa-mir-4764, hsa-mir-4766, hsa-mir-4767, hsa-mir-4769, hsa-mir-4771-2,
hsa-mir-4772, hsa-mir-4774, hsa-mir-4775, hsa-mir-4777, hsa-mir-4779, hsa-mir-4781, hsa-mir-4782, hsa-mir-4783, hsa-mir-4785, hsa-mir-4786, hsa-mir-4787, hsa-mir-4793, hsa-mir-4794, hsa-mir-4795, hsa-mir-4796, hsa-mir-4797, hsa-mir-4799, hsa-mir-4800, hsa-mir-4803, hsa-mir-4804, hsa-mir-484, hsa-mir-486-1, hsa-mir-492, hsa-mir-495, hsa-mir-496,
hsa-mir-497, hsa-mir-4999, hsa-mir-499a, hsa-mir-5001, hsa-mir-5003, hsa-mir-5004, hsa-mir-5006, hsa-mir-5008, hsa-mir-5009, hsa-mir-5010, hsa-mir-5011, hsa-mir-5047, hsa-mir-5087, hsa-mir-5088, hsa-mir-5090, hsa-mir-5091, hsa-mir-5093, hsa-mir-5094, hsa-mir-511, hsa-mir-5187, hsa-mir-5188, hsa-mir-5189, hsa-mir-5190, hsa-mir-5191, hsa-mir-5192,
hsa-mir-5193, hsa-mir-5194, hsa-mir-5195, hsa-mir-5196, hsa-mir-541, hsa-mir-544b, hsa-mir-548aa-2, hsa-mir-548ac, hsa-mir-548ag-2, hsa-mir-548al, hsa-mir-548ar, hsa-mir-548at, hsa-mir-548au, hsa-mir-548aw, hsa-mir-548b, hsa-mir-548c, hsa-mir-548d-1, hsa-mir-548e, hsa-mir-548h-2, hsa-mir-548j, hsa-mir-548k, hsa-mir-548l, hsa-mir-548n, hsa-mir-548o, hsa-mir-548o-2,
hsa-mir-548s, hsa-mir-548t, hsa-mir-548u, hsa-mir-548v, hsa-mir-548z, hsa-mir-550a-1, hsa-mir-550a-2, hsa-mir-550a-3, hsa-mir-551a, hsa-mir-551b, hsa-mir-553, hsa-mir-554, hsa-mir-555, hsa-mir-556, hsa-mir-5571, hsa-mir-5579, hsa-mir-558, hsa-mir-5581, hsa-mir-5582, hsa-mir-5584, hsa-mir-5585, hsa-mir-5586, hsa-mir-5587, hsa-mir-562, hsa-mir-564,
hsa-mir-568, hsa-mir-5680, hsa-mir-5681a, hsa-mir-5682, hsa-mir-5683, hsa-mir-5684, hsa-mir-5685, hsa-mir-5687, hsa-mir-5688, hsa-mir-5690, hsa-mir-5692c-2, hsa-mir-5695, hsa-mir-5696, hsa-mir-5697, hsa-mir-5698, hsa-mir-570, hsa-mir-5700, hsa-mir-5706, hsa-mir-575, hsa-mir-576, hsa-mir-577, hsa-mir-578, hsa-mir-5787, hsa-mir-579, hsa-mir-580,
hsa-mir-581, hsa-mir-583, hsa-mir-586, hsa-mir-589, hsa-mir-590, hsa-mir-591, hsa-mir-593, hsa-mir-595, hsa-mir-596, hsa-mir-597, hsa-mir-598, hsa-mir-599, hsa-mir-601, hsa-mir-603, hsa-mir-604, hsa-mir-606, hsa-mir-607, hsa-mir-6070, hsa-mir-6071, hsa-mir-6075, hsa-mir-6077, hsa-mir-6079, hsa-mir-608, hsa-mir-6080, hsa-mir-6081,
hsa-mir-6084, hsa-mir-6089-1, hsa-mir-6089-2, hsa-mir-609, hsa-mir-6090, hsa-mir-611, hsa-mir-612, hsa-mir-6124, hsa-mir-6125, hsa-mir-6127, hsa-mir-613, hsa-mir-6132, hsa-mir-6133, hsa-mir-616, hsa-mir-6165, hsa-mir-617, hsa-mir-618, hsa-mir-619, hsa-mir-620, hsa-mir-621, hsa-mir-623, hsa-mir-624, hsa-mir-625, hsa-mir-626, hsa-mir-628,
hsa-mir-629, hsa-mir-632, hsa-mir-634, hsa-mir-635, hsa-mir-636, hsa-mir-638, hsa-mir-639, hsa-mir-640, hsa-mir-641, hsa-mir-643, hsa-mir-645, hsa-mir-647, hsa-mir-648, hsa-mir-650, hsa-mir-6500, hsa-mir-6501, hsa-mir-6504, hsa-mir-6505, hsa-mir-6506, hsa-mir-6508, hsa-mir-6509, hsa-mir-6511a-1, hsa-mir-6511b-1, hsa-mir-6512, hsa-mir-6513,
hsa-mir-6514, hsa-mir-6515, hsa-mir-6516, hsa-mir-652, hsa-mir-6529, hsa-mir-654, hsa-mir-656, hsa-mir-657, hsa-mir-658, hsa-mir-659, hsa-mir-661, hsa-mir-663a, hsa-mir-664a, hsa-mir-664b, hsa-mir-671, hsa-mir-6716, hsa-mir-6717, hsa-mir-6719, hsa-mir-6721, hsa-mir-6722, hsa-mir-6726, hsa-mir-6727, hsa-mir-6728, hsa-mir-6729, hsa-mir-6730,
hsa-mir-6731, hsa-mir-6732, hsa-mir-6733, hsa-mir-6734, hsa-mir-6735, hsa-mir-6736, hsa-mir-6737, hsa-mir-6739, hsa-mir-6740, hsa-mir-6741, hsa-mir-6742, hsa-mir-6743, hsa-mir-6745, hsa-mir-6746, hsa-mir-6747, hsa-mir-6748, hsa-mir-6749, hsa-mir-675, hsa-mir-6750, hsa-mir-6751, hsa-mir-6752, hsa-mir-6753, hsa-mir-6754, hsa-mir-6756, hsa-mir-6757,
hsa-mir-6759, hsa-mir-6762, hsa-mir-6763, hsa-mir-6764, hsa-mir-6765, hsa-mir-6766, hsa-mir-6767, hsa-mir-6768, hsa-mir-6769a, hsa-mir-6769b, hsa-mir-6770-1, hsa-mir-6770-3, hsa-mir-6771, hsa-mir-6772, hsa-mir-6773, hsa-mir-6774, hsa-mir-6775, hsa-mir-6776, hsa-mir-6777, hsa-mir-6778, hsa-mir-6779, hsa-mir-6780a, hsa-mir-6780b, hsa-mir-6782, hsa-mir-6783,
hsa-mir-6784, hsa-mir-6785, hsa-mir-6786, hsa-mir-6787, hsa-mir-6789, hsa-mir-6790, hsa-mir-6791, hsa-mir-6792, hsa-mir-6793, hsa-mir-6794, hsa-mir-6796, hsa-mir-6797, hsa-mir-6798, hsa-mir-6799, hsa-mir-6800, hsa-mir-6801, hsa-mir-6802, hsa-mir-6803, hsa-mir-6804, hsa-mir-6805, hsa-mir-6807, hsa-mir-6808, hsa-mir-6810, hsa-mir-6812, hsa-mir-6813,
hsa-mir-6814, hsa-mir-6816, hsa-mir-6818, hsa-mir-6819, hsa-mir-6821, hsa-mir-6822, hsa-mir-6823, hsa-mir-6824, hsa-mir-6825, hsa-mir-6826, hsa-mir-6827, hsa-mir-6828, hsa-mir-6829, hsa-mir-6830, hsa-mir-6831, hsa-mir-6832, hsa-mir-6833, hsa-mir-6835, hsa-mir-6836, hsa-mir-6837, hsa-mir-6838, hsa-mir-6839, hsa-mir-6840, hsa-mir-6842, hsa-mir-6843,
hsa-mir-6844, hsa-mir-6845, hsa-mir-6846, hsa-mir-6847, hsa-mir-6848, hsa-mir-6849, hsa-mir-6850, hsa-mir-6851, hsa-mir-6852, hsa-mir-6853, hsa-mir-6854, hsa-mir-6855, hsa-mir-6856, hsa-mir-6857, hsa-mir-6858, hsa-mir-6859-1, hsa-mir-6859-3, hsa-mir-6861, hsa-mir-6862-1, hsa-mir-6862-2, hsa-mir-6863, hsa-mir-6864, hsa-mir-6865, hsa-mir-6866, hsa-mir-6867,
hsa-mir-6868, hsa-mir-6869, hsa-mir-6870, hsa-mir-6871, hsa-mir-6874, hsa-mir-6875, hsa-mir-6876, hsa-mir-6877, hsa-mir-6879, hsa-mir-6880, hsa-mir-6881, hsa-mir-6882, hsa-mir-6885, hsa-mir-6888, hsa-mir-6889, hsa-mir-6890, hsa-mir-6892, hsa-mir-6893, hsa-mir-6894, hsa-mir-6895, hsa-mir-7-1, hsa-mir-708, hsa-mir-7106, hsa-mir-7107, hsa-mir-7109,
hsa-mir-711, hsa-mir-7110, hsa-mir-7111, hsa-mir-7112, hsa-mir-7114, hsa-mir-7150, hsa-mir-7152, hsa-mir-7155, hsa-mir-7156, hsa-mir-7160, hsa-mir-744, hsa-mir-760, hsa-mir-761, hsa-mir-762, hsa-mir-765, hsa-mir-766, hsa-mir-7703, hsa-mir-7705, hsa-mir-7706, hsa-mir-7843, hsa-mir-7844, hsa-mir-7846, hsa-mir-7847, hsa-mir-7848, hsa-mir-7850,
hsa-mir-7851, hsa-mir-7852, hsa-mir-7854, hsa-mir-7855, hsa-mir-7856, hsa-mir-7974, hsa-mir-7976, hsa-mir-8055, hsa-mir-8064, hsa-mir-8066, hsa-mir-8072, hsa-mir-8074, hsa-mir-8075, hsa-mir-8085, hsa-mir-8086, hsa-mir-875, hsa-mir-877, hsa-mir-885, hsa-mir-9-3, hsa-mir-921, hsa-mir-922, hsa-mir-92a-1, hsa-mir-92b, hsa-mir-93, hsa-mir-933,
hsa-mir-935, hsa-mir-937, hsa-mir-938, hsa-mir-939, hsa-mir-940, hsa-mir-941-1, hsa-mir-941-2, hsa-mir-941-3, hsa-mir-941-4, hsa-mir-941-5, hsa-mir-942, hsa-mir-943, hsa-mir-95, hsa-mir-96, hsa-mir-98, hsa-mir-9898, hsa-mir-9983, hsa-mir-9986
